Compound: ALEXIDINE DIHYDROCHLORIDE
Species: Homo sapiens
Database: DGIdb

Targets (4):
- AR (androgen receptor): DTC
- GMNN (geminin DNA replication inhibitor): DTC
- TP53 (tumor protein p53): DTC
- USP1 (ubiquitin specific peptidase 1): DTC
